# Peutz-Jeghers Syndrome

Organism: Homo sapiens
Source: DisGeNET, all sources
Class: Disease or Syndrome

Score 0.3 or more (2):
- STK11 (serine/threonine kinase 11)
- DEFA5 (defensin alpha 5)

Score below 0.1, mostly text-mined (69):
TP53, PTEN, CTNNB1, CYP19A1, PTGS2, CDKN2A, MT-CO2, MTCO2P12, H3P10, APC, BRCA2, CYP2B6, MTOR, KRAS, SMAD4, MEN1, MYH11, PRKAR1A, SMARCA4, TSC2, PPFIA1, LIAS, CPAP, STK11IP, APRT,
BRCA1, BUB1, CDX2, NKX2-5, ARID3A, EGFR, ENG, ESR1, F2R, FAP, GNAS, MSH6, HSP90AA1, IL11, INHA, SMAD2, MARK1, MFAP1, MUTYH, ODC1, PRKAA1, PRKAA2, PRKAB1, PTPRH, REN,
MAP2K4, SLC12A3, STAT3, TSC1, VHL, WNT5A, IFITM1, NR1I2, NEK6, CDC37, CHEK2, FNDC3A, CAB39, TESC, MARK4, SLC52A2, SLC25A21, STRADA, PWAR1

UMLS: C0031269
